Set: GOBP_NEGATIVE_REGULATION_OF_PROGRAMMED_CELL_DEATH
Species: Homo sapiens
Database: MSigDB 2026.2.Hs, GO biological process
Description: negative regulation of programmed cell death
Exact source: GO:0043069

Members (812):
ACAA2, ACKR3, ACLY, ACVR1, ADAM8, ADGRG1, ADNP, ADORA1, ADORA2A, ADPRS, ADRB2, AGAP2, AHI1, AIFM2, AKR1A1, AKT1, AKT2, AKT3, ALDH7A1, ALOX12, AMBRA1, AMIGO2, ANG, ANGPT1, ANGPT4,
ANGPTL4, ANKLE2, ANP32B, ANXA1, ANXA4, ANXA5, API5, APIP, APOH, AQP1, AR, ARAF, AREL1, ARF4, ARG2, ARHGAP10, ARHGDIA, ARHGEF2, ARL6IP1, ARMC10, ARMCX5-GPRASP2, ARNT2, ASAH2, ASCL1, ASNS,
ATAD3A, ATAD5, ATF4, ATF5, ATG5, ATOX1, ATP5IF1, AURKB, AVEN, AVP, AXL, AZU1, BABAM2, BAD, BAG1, BAG3, BAG4, BAG5, BAK1, BARD1, BAX, BCL10, BCL2, BCL2A1, BCL2L1,
BCL2L10, BCL2L12, BCL2L2, BCL3, BCL6, BDNF, BECN1, BFAR, BIRC2, BIRC3, BIRC5, BIRC6, BIRC7, BIRC8, BMP4, BMP5, BMP7, BNIP1, BNIP2, BNIP3, BNIP3L, BOK, BRAF, BRCA1, BTG2,
C8orf17, CA3, CAAP1, CAMK2A, CAMP, CAPN3, CARD14, CARTPT, CASP2, CASP7, CASP8, CAST, CAT, CAV1, CBL, CBS, CBX4, CCAR2, CCL19, CCL2, CCL21, CCL5, CCND2, CCR5, CCR7,
CD27, CD28, CD38, CD40LG, CD44, CD74, CDH5, CDK1, CDKN2D, CDSN, CEACAM5, CEACAM6, CERKL, CFL1, CFLAR, CHD8, CHL1, CIAPIN1, CIB1, CIDEA, CITED1, CITED2, CLCF1, CLEC5A, CLN3,
CLU, CNTF, CNTFR, COMP, COPS5, CPEB4, CREB1, CREB3, CREB3L1, CRIPTO, CRLF1, CRYAA, CRYAB, CSF1R, CSF2, CSNK2A1, CSNK2A2, CTH, CTNNB1, CX3CL1, CX3CR1, CXCL12, CXCR3, DAB2, DAD1,
DAG1, DAPK1, DDAH2, DDIAS, DDR2, DDRGK1, DDX3X, DFFA, DHRS2, DIPK2A, DKK1, DLL1, DNAJA1, DNAJA3, DNAJC3, DNMT1, DPP8, DPP9, DSG2, DSTYK, DUSP1, DYRK3, EBI3, EDN1, EDNRB,
EEF2K, EGFR, EGLN3, EGR3, EN1, EN2, ENO1, ENSG00000274276, EPO, ERBB2, ERBB3, ERBB4, ERCC5, ERFE, ESR1, EVI2B, F2R, FADD, FAIM, FAIM2, FANK1, FAS, FATE1, FBXO7, FCMR,
FFAR4, FGA, FGB, FGF2, FGF20, FGFR2, FGG, FHL2, FIGNL1, FLNA, FLT4, FMN2, FMR1-AS1, FOXA2, FOXB1, FOXE3, FOXO1, FOXP1, FSTL1, FTH1, FXN, FYN, FZD1, FZD3, FZD9,
G2E3, GAS1, GAS6, GATA1, GATA2, GATA3, GATA4, GATA6, GCG, GCLC, GCLM, GDF5, GDNF, GHITM, GHRL, GHSR, GLO1, GMEB1, GNAI2, GNRH1, GOLPH3, GPI, GPR35, GPRASP3, GPX1,
GPX4, GREM1, GRIA4, GRINA, GRK5, GRN, GSK3B, GSTP1, HAND2, HAX1, HCK, HCLS1, HDAC1, HDAC2, HDAC3, HERPUD1, HGF, HIF1A, HIGD1A, HIGD2A, HIP1R, HIPK3, HMGA2, HMGN5, HMOX1,
HNF1A, HNRNPK, HPN, HSP90AA1, HSP90B1, HSPA1A, HSPA1B, HSPA5, HSPA9, HSPB1, HSPB2, HSPB6, HSPD1, HSPG2, HTR2B, HTRA2, HTT, HYOU1, HYPK, ICAM1, IER3, IFI6, IFIT3, IGF1, IGF1R,
IHH, IKBKG, IL10, IL13, IL15, IL15RA, IL1A, IL1B, IL2, IL27, IL27RA, IL2RB, IL2RG, IL31RA, IL4, IL6, IL6ST, IL7, IL7R, ING2, INS, IRF7, IRS2, ISL1, ITCH,
ITGA5, ITGA6, ITGAV, ITGB1, ITGB3, JAK2, JAK3, KANK2, KAT2B, KDM1A, KDM2B, KDR, KHDC3L, KIF14, KLF4, KLHL20, KRAS, KRIT1, KRT18, KRT8, LACRT, LAMA1, LAMTOR5, LAPTM5, LARGE1,
LCN2, LEF1, LEP, LGALS3, LGMN, LIG4, LILRB1, LRP2, LRP6, LRRK2, LTF, LTK, LYPD3, MAEA, MAG, MAGEA3, MAGEA4, MALT1, MAP2K1, MAP2K5, MAP3K7, MAP4K4, MAPK7, MAPK8, MAPK8IP1,
MAPK8IP2, MAPK8IP3, MAPKAP1, MARCHF7, MAZ, MCL1, MDK, MDM2, MDM4, MECOM, MED1, MEF2C, MERTK, MET, MGMT, MICAL1, MIEN1, MIF, MIR101-1, MIR106B, MIR126, MIR132, MIR133A1, MIR138-1, MIR142,
MIR145, MIR146A, MIR15B, MIR17, MIR181C, MIR182, MIR195, MIR199A1, MIR19A, MIR19B1, MIR200B, MIR20A, MIR21, MIR210, MIR212, MIR214, MIR22, MIR221, MIR222, MIR223, MIR24-1, MIR29B1, MIR30B, MIR30E, MIR361,
MIR485, MIR495, MIR590, MIR92A1, MIRLET7B, MIRLET7F1, MLST8, MMP9, MNAT1, MPO, MPV17L, MRE11, MSH2, MT3, MTDH, MTNR1B, MTOR, MUC1, MUTYH, MYC, MYCNOS, MYDGF, MYO18A, NAA35, NAA38,
NACA, NAIP, NAT8B, NCKAP1L, NDNF, NEUROD1, NFATC4, NFE2L2, NFKB1, NGF, NHSL2, NIBAN2, NKX2-5, NKX2-6, NME2, NME5, NOC2L, NOD2, NOL3, NONO, NOS3, NOTCH1, NOTCH2, NPC1, NPM1,
NPPC, NPY5R, NQO1, NR1H4, NR4A2, NRBP2, NRG1, NRP1, NTF3, NTF4, NTRK1, NTRK2, NTSR1, NUAK2, NUGGC, NUP62, NUPR1, OPA1, OPN3, ORMDL3, OSR1, PA2G4, PAGE4, PAK2, PAK4,
PARK7, PARL, PAX2, PAX7, PAX8, PDCD10, PDE3A, PDPK1, PDPN, PEA15, PELI1, PELI3, PEPD, PF4, PHB2, PHIP, PIAS1, PIDD1, PIK3CA, PIK3CB, PIK3R1, PIK3R3, PIM1, PIM2, PIM3,
PINK1, PIP, PKHD1, PLA2G3, PLAUR, PLK1, PLK2, PLK3, PLXND1, POR, POU3F3, POU3F4, POU4F1, PPARA, PPARD, PPARGC1A, PPEF1, PPEF2, PPIA, PPIF, PPP1R10, PPP5C, PPT1, PRAME, PRAMEF1,
PRAMEF10, PRAMEF11, PRAMEF12, PRAMEF13, PRAMEF14, PRAMEF15, PRAMEF17, PRAMEF18, PRAMEF19, PRAMEF2, PRAMEF20, PRAMEF22, PRAMEF25, PRAMEF26, PRAMEF27, PRAMEF33, PRAMEF4, PRAMEF5, PRAMEF6, PRAMEF7, PRAMEF8, PRAMEF9, PRAP1, PRDM9, PRDX2,
PRDX3, PRDX5, PRELID1, PRKAA1, PRKAA2, PRKCA, PRKCD, PRKCG, PRKCH, PRKCI, PRKCQ, PRKCZ, PRKDC, PRKN, PRLR, PRMT1, PRNP, PROC, PROK2, PRR5, PSAT1, PSEN1, PSMC5, PSMD10, PSME3,
PTCRA, PTGS2, PTK2, PTK2B, PTMA, PTMS, PTPN1, PTPRZ1, PTRH2, PTTG1IP, PYCR1, QARS1, RACK1, RAD21, RAF1, RAMP2, RASA1, RB1, RELA, RETREG1, RFFL, RHBDD1, RICTOR, RIPK1, RNF144B,
RNF157, RNF34, RORC, RPS3A, RPS6KA1, RPS6KA3, RPS6KB1, RXFP2, SC5D, SCG2, SCRT2, SCX, SELENOS, SEMA3E, SEMA4D, SEMA5A, SERPINB13, SERPINB2, SERPINB9, SERPINE1, SET, SFRP1, SFRP2, SH3RF1, SH3RF2,
SH3RF3, SHC1, SHH, SIAH2, SIGMAR1, SIRT1, SIRT4, SIRT5, SIX1, SIX4, SLC1A1, SLC25A1, SLC25A27, SLC25A4, SLC25A5, SLC35F6, SLC7A11, SLC7A5, SLC9A1, SMAD3, SMAD5, SMAD6, SMG9, SNAI1, SNAI2,
SNCA, SND1, SNX6, SOCS2, SOCS3, SOD1, SOD2, SON, SOX10, SOX8, SOX9, SPHK1, SPRY2, SQSTM1, SRC, SRSF6, ST3GAL1, STAT3, STIL, STUB1, SUPV3L1, SYVN1, TAF9, TAF9B, TAX1BP1,
TBX1, TBX3, TCF7L2, TEK, TENT5B, TERT, TFAP2A, TFAP2B, TFRC, TGFB3, TGFBR1, THBS1, TIGAR, TIMP1, TJP1, TLE1, TM7SF3, TMBIM1, TMBIM4, TMBIM6, TMEM109, TMEM14A, TMEM161A, TMEM215, TMIGD1,
TNF, TNFAIP3, TNFAIP8, TNFRSF18, TNFRSF6B, TNFSF14, TNFSF18, TNIP2, TOPORS, TOX3, TP53, TPT1, TPT1P8, TRAF2, TRAP1, TREM2, TRIAP1, TRIM32, TSC22D1, TSC22D3, TSLP, TXNDC12, TXNDC5, TYRO3, UBE2Z,
UCN, UCP2, UFM1, UNC5B, UNG, URI1, USP18, USP40, VDAC1, VEGFA, VEGFB, VHL, VPS54, VSTM2L, VTCN1, WFS1, WNK3, WNT1, WNT16, WNT5A, WT1, XBP1, XIAP, XPNPEP1, YAP1,
YBX3, YME1L1, YWHAZ, ZC3H12A, ZFAND6, ZMYND11, ZNF16, ZNF268, ZNF304, ZNF385A, ZNF830, ZPR1
